Organism: Homo sapiens
Source: miEAA, GO Annotations indirect mature

microRNAs (2):
hsa-miR-124-3p, hsa-miR-375-3p

microRNA set: cold acclimation (GO:0009631)
